Set: hepatitis c infection
Species: Homo sapiens
Database: Harmonizome dataset GAD Gene-Disease Associations
Description: A viral infectious disease that results_in inflammation located_in liver, has_material_basis_in Hepatitis C virus, which is transmitted_by blood from an infected person enters the body of an uninfected person. The infection has_symptom fever, has_symptom fatigue, has_symptom loss of appetite, has_symptom nausea, has_symptom vomiting, has_symptom abdominal pain, has_symptom clay-colored bowel movements, has_symptom joint pain, and has_symptom jaundice. (Human Disease Ontology, DOID_1883)
Set type: disease
Association: gene-disease associations curated from genetic association studies
Measurement: genetic association by data aggregation from genome-wide association and other genetic association studies

Genes (1):
- IL6 (interleukin 6)
